Organism: Candida parapsilosis CDC317
Source: Gene Ontology annotations
Aspect: biological process
Evidence codes: IEA electronic annotation

Genes annotated directly (1):
- CPAR2_106260 (uncharacterized protein): acts upstream of or within, IEA

Further genes annotated to more specific terms (3):
- CPAR2_807710 (uncharacterized protein)
- CPAR2_807720 (uncharacterized protein)
- PXP2 (Pxp2p)

GO term: fatty acid catabolic process
The chemical reactions and pathways resulting in the breakdown of a fatty acid, any of the aliphatic monocarboxylic acids that can be liberated by hydrolysis from naturally occurring fats and oils. Fatty acids are predominantly straight-chain acids of 4 to 24 carbon atoms, which may be saturated or unsaturated; branched fatty acids and hydroxy fatty acids also occur, and very long chain acids of over 30 carbons are found in waxes.
Identifier: GO:0009062
Synonyms: fatty acid breakdown; fatty acid catabolism; fatty acid degradation
Parent terms: is a fatty acid metabolic process; is a lipid catabolic process; is a monocarboxylic acid catabolic process
Child terms with annotated genes: fatty acid beta-oxidation (3)
